# attachment of GPI anchor to protein

Organism: Sus scrofa
Source: Gene Ontology annotations
Aspect: biological process
Evidence codes: IBA biological aspect of ancestor; IEA electronic annotation; ISS sequence or structural similarity

A transamidation reaction that results in the cleavage of the polypeptide chain and the concomitant transfer of the GPI anchor to the newly formed carboxy-terminal amino acid of the anchored protein. The cleaved C-terminal contains the C-terminal GPI signal sequence of the newly synthesized polypeptide chain.

Genes annotated directly (5):
- GPAA1 (glycosylphosphatidylinositol anchor attachment 1): involved in, IBA; IEA
- PIGK (phosphatidylinositol glycan anchor biosynthesis class K): involved in, IEA; IBA; ISS
- PIGS (phosphatidylinositol glycan anchor biosynthesis class S): involved in, IEA; IBA
- PIGT (phosphatidylinositol glycan anchor biosynthesis class T): involved in, IEA
- PIGU (phosphatidylinositol glycan anchor biosynthesis class U): involved in, IEA; IBA

Identifier: GO:0016255
Parent terms: is a protein maturation; part of GPI anchored protein biosynthesis
